Organism: Homo sapiens
Source: ChEA3 tissue library, upper GI
Content: genes co-expressed with the factor in samples of this tissue

Co-expressed genes (300):
OR10J9P, AC013467.1, TRIAP1P1, IFNA2, RP5-879K22.1, RP1-90J20.14, MTND3P9, SPATA31D1, AC073465.2, RP11-3B7.7, LYZL6, TSPY1, ZYXP1, MRPL32P1, HCFC2P1, CTD-2555K7.3, EEF1A1P39, BEND3P2, MTCO1P21, KIR2DP1, ADAM20P3, RP11-775B15.3, AC016831.3, KRTAP4-4, AC231657.1,
OR10G9, AMYP1, OR5G1P, SPMIP9, OOSP2, RP11-761B3.1, AC002069.6, AL356806.3, SAR1AP4, MBD3L4, RP11-145A3.4, OR7E33P, AC092578.1, PHB2P1, RP11-293F5.8, RP11-75L1.6, RP11-787P24.2, AC108039.3, NANOGNBP1, MBD3L3, RP11-401G5.1, RP11-803B1.2, RP11-485B17.5, OR5AN2P, AC096664.2,
AC019178.3, TSPY8, TUBBP11, SLITRK2, VN1R9P, HMGN1P30, ADAM30, RHOQP2, MTCO2P5, OR5V1, TRAV6, RP5-947P14.2, RP11-731C17.1, MEP1AP4, RP11-321E2.2, SLC17A3, RP11-383B24.3, ADAM6, RPS15AP32, HSPA8P20, RP11-241I20.5, IMPDH1P11, AC002519.6, IGLV4-3, RP11-404E12.1,
AC006077.4, RP11-443I9.1, RP1-102E24.9, NIFKP8, TRBV6-6, TXNP7, RPS29P25, PGBP, CYP4F10P, GAPDHP41, VN1R110P, RP5-1099C19.2, POM121L13P, PRDX2P3, EIF1P4, RP11-397K18.1, RP11-622O11.5, AADACL4, SIGLEC27P, RP11-28O3.1, IGBP1P3, RP11-454P7.1, CLEC6A, KRT18P68, TRBV23OR9-2,
AC009161.1, AGGF1P4, RP11-39H3.1, CCT7P1, GJA6P, PRR20C, AC017104.4, RP5-905H7.7, POM121L10P, RP11-46P12.1, RP3-431C21.1, DMRTB1, RIOK3P1, RP1-81D8.4, PRAMEF4, RP11-630H24.3, DRD5P1, ARL6IP1P1, SNX19P3, RP5-908D6.1, SPATA31A1, MRPS18CP4, RPL3P11, RP11-736N17.11, HNRNPA1P71,
RP13-122B23.9, DUX4L47, PRR20A, PRR20B, PRR20D, PRR20E, CTD-2057J6.2, DUX4L18, CKAP2P1, CDC42P5, OBP2A, RP11-846F4.11, RP11-527L4.9, QRSL1P1, EXOSC3P2, RP11-325M4.2, CTA-440B3.1, RP13-228J13.8, CTD-2643K12.1, RBM22P5, AC007383.6, RP11-367H5.8, FARSBP1, RP11-93O17.1, RP11-747H7.1,
AC005008.3, KB-1042C11.1, RP4-718P11.1, SPATA31C2, RP5-1147A1.1, RP11-392L5.2, RPL19P14, CLK3P2, TAS2R50, GLYATL1P4, DPRXP7, ZNF705CP, RP11-373N24.2, VN1R34P, NEFHP1, ADGRE3, RP11-863N1.4, RP11-79J24.1, FCGR3B, KIR2DL4, HMGB1P48, C8G, PRAMEF34P, HNRNPCP4, RP11-1K3.1,
IGHV1OR16-1, RP11-572P18.2, RP11-986E7.2, EEF1B2P1, VN1R71P, SPATA31F3, TRDV3, RP13-526J3.1, MT1P3, CTC-503J8.2, MRPL35P1, RP11-88E18.1, VN1R5, TUFMP1, RP11-521C20.1, PKP4P1, RP11-775L16.1, CRIP1P4, RP5-945F2.1, CIMAP1A, SPINK2, SNRPCP5, IL20, DUX4L32, TULP3P1,
CHRNA10, MGAT2P2, TSPY10, RP1-263J7.2, RP11-386I14.3, AC098826.4, RP11-146F11.2, RP11-271K11.1, RP11-153F5.3, AC016831.5, ZAR1L, RP11-465K4.4, CTD-2552B11.3, KRT18P33, IMPDH1P4, RP11-641C17.3, OTOP1, RP11-221H10.2, CTBP2P2, SLC22A24, CTC-490E21.12, RP11-138C24.2, MC4R, ZNF807P, CICP26,
OPRPN, DUX4L35, RP11-1J11.1, CT45A6, RP11-457P14.6, OR51M1, RP1-249C1.1, CTC-523E23.9, MAGOH3P, AKAP4, PRM2, RP11-131M6.3, RP11-349A22.2, RP11-373D7.1, RLN3, RP11-268I9.4, LA16C-349E11.1, FGF19, GLULP6, RP11-136G2.1, GLRXP3, CTB-164L20.1, RP11-357G3.1, MTND6P33, RP3-461P17.6,
CT476828.20, RPL7P61, ACP4, RP11-46A10.6, CTB-55P19.1, RPL7AP12, OR52B6, RP11-649E7.8, FRMD7, SEPTIN7P7, RP4-668E10.3, RP13-324D24.1, AC079325.6, MED15P7, RP11-699A7.1, ASGR2, SNRPCP14, COXFA4P2, OR13C7, CD1E, RP11-500M10.1, OR4H6P, RPS3AP17, GARIN1A, USP17L8,
TRIM64C, RP11-68D16.2, UBE2V1P9, OR4F5, SPAM1, OR7E22P, YBX2P1, DMP1, RP11-467P22.5, TRBV24-1, AC092580.1, RP11-810P12.1, GAPDHP27, PHB1P12, RP11-312A15.1, ANGPTL6, CARD6, RP4-609E1.2, MRPS16P1, OR10G1P, CTC-661I16.2, RP11-245G13.1, MT1XP1, RP11-428G5.1, SRP68P3

Transcription factor: BARHL2 (BarH like homeobox 2)
